Organism: Macaca mulatta
Source: Gene Ontology annotations
Aspect: biological process
Evidence codes: IEA electronic annotation

Genes annotated directly (2):
- EP300 (E1A binding protein p300): involved in, IEA
- SCN11A (sodium voltage-gated channel alpha subunit 11): involved in, IEA

GO term: thigmotaxis
The directed movement of an organism along a spatial gradient of mechanical contact with solid surfaces, typically manifested as a preference for maintaining proximity to walls, edges, or boundaries.
Identifier: GO:0001966
Synonyms: taxis in response to touch stimulus
Parent terms: is a behavior
